GO term: inclusion body
Species: Macaca mulatta
Database: Gene Ontology annotations
Description: A discrete intracellular part formed of aggregated molecules such as proteins or other biopolymers.
Identifier: GO:0016234
Parent terms: is a intracellular anatomical structure
Child terms with annotated genes: aggresome (10); nuclear inclusion body (9); glial cytoplasmic inclusion (1); Lewy body (9); neurofibrillary tangle (4)
Aspect: cellular component
Evidence codes: IEA electronic annotation

Genes annotated directly: located in, IEA (12):
- WDFY3 (WD repeat and FYVE domain containing 3)
- GYS1 (glycogen synthase 1)
- PRNP (prion protein)
- SNCB (synuclein beta)
- SQSTM1 (sequestosome 1)
- SNCA (synuclein alpha)
- BAG5 (BAG cochaperone 5)
- HDAC6 (histone deacetylase 6)
- MT3 (metallothionein 3)
- KEAP1 (kelch like ECH associated protein 1)
- HTT (huntingtin)
- AGL (amylo-alpha-1, 6-glucosidase, 4-alpha-glucanotransferase)

Further genes annotated to more specific terms (29):
ARIH1, ATF4, ATXN1, CLU, EPS15, FBXO7, GPX1, HERPUD1, LOC720054, LRRK2, NBN, NEFH, NEFM, NUB1, NUP153, NUP98, NXF1, PICALM, PRKN, PSEN1, RAD18, RANBP2, RNF32, SLF1, TPR,
TRIM37, UBD, UBQLN1, WSB1
